developmental and epileptic encephalopathy 100
Xenopus tropicalis, Alliance of Genome Resources disease annotations

A developmental and epileptic encephalopathy characterized by onset of variable types of seizures in the first months or years of life preceded by global developmental delay that has material basis in heterozygous mutation in the FBXO28 gene on chromosome 1q42.

Identifier: DOID:0070386
Synonyms: DEE100; early infantile epileptic encephalopathy 100; FBXO28-RELATED CONDITION
Parent terms: is a autosomal dominant disease; is a developmental and epileptic encephalopathy
Evidence codes: IEA electronic annotation

Associated genes (1):
- fbxo28 (F-box protein 28): implicated via orthology, IEA based on FBXO28 (Hsa)
